# GPI anchor biosynthetic process

Organism: Aspergillus nidulans FGSC A4
Source: Gene Ontology annotations
Aspect: biological process
Evidence codes: IBA biological aspect of ancestor; IDA direct assay; IEA electronic annotation

The chemical reactions and pathways resulting in the formation of a glycosylphosphatidylinositol (GPI) anchor that attaches some membrane proteins to the lipid bilayer of the cell membrane. The phosphatidylinositol group is linked via the C-6 hydroxyl residue of inositol to a carbohydrate chain which is itself linked to the protein via an ethanolamine phosphate group, its amino group forming an amide linkage with the C-terminal carboxyl of the protein. Some GPI anchors have variants on this canonical linkage.

Genes annotated directly (1):
- ANIA_08070 (protein pigP): involved in, IBA | acts upstream of or within, IDA PMID:19421754

Genes annotated directly: involved in, IBA (4):
- ANIA_00315 (uncharacterized protein)
- ANIA_02096 (putative glycerol:H+ symporter (Gup1))
- ANIA_05868 (sterol homeostasis protein ARV1)
- ANIA_10157 (PIG-Y family protein)

Genes annotated directly: involved in, IBA; IEA (14):
pbn1, ANIA_10611, ANIA_05011, ANIA_04495, gpi10, mcd4, gpi14, pigc, ANIA_06589, ANIA_00636, smp3, ANIA_01796, las21, gwt1

Genes annotated directly: involved in, IEA (9):
- ANIA_00049 (PIG-L family deacetylase)
- ANIA_00367 (uncharacterized protein)
- ANIA_00871 (GPI-anchor transamidase)
- ANIA_03826 (GPI-anchor transamidase subunit GAB1)
- ANIA_04235 (PGAP3/PER1 family protein)
- ANIA_05414 (uncharacterized protein)
- ANIA_06128 (uncharacterized protein)
- ANIA_07650 (putative Rho GTPase activator (Sac7))
- PIG-S (GPI-anchor transamidase GPI17)

Identifier: GO:0006506
Synonyms: glycosylphosphatidylinositol biosynthesis; glycosylphosphatidylinositol biosynthetic process; GPI anchor anabolism; GPI anchor biosynthesis; GPI anchor formation; GPI anchor synthesis
Parent terms: is a GPI anchor metabolic process; is a glycolipid biosynthetic process; is a glycerophospholipid biosynthetic process; part of GPI anchored protein biosynthesis
